Disease: hereditary spherocytosis type 1
Species: Homo sapiens
Database: GenCC gene-disease validity submissions
Identifier: MONDO:0008447

Genes (1):
- ANK1 (ankyrin 1): limited (autosomal recessive, Ambry Genetics); strong (autosomal dominant, Labcorp Genetics (formerly Invitae)) PMID:7883994 PMID:8640229; limited (autosomal recessive, Labcorp Genetics (formerly Invitae)) PMID:8640229 PMID:17327413; strong (autosomal dominant, Laboratory for Molecular Medicine); 1 more
